N(6)-L-threonylcarbamoyladenine synthase activity (GO:0061711)
Homo sapiens, miEAA, GO Annotations indirect mature

microRNAs (2):
hsa-miR-16-5p, hsa-miR-15a-5p
